# angioblast cell migration (GO:0035476)

Organism: Danio rerio
Source: FishEnrichr library GO Biological Process GeneRIF
Set type: genes linked to the term through PubMed papers that mention both

Genes (9):
- sema3aa (sema domain, immunoglobulin domain (Ig), short basic domain, secreted, (semaphorin) 3Aa)
- etsrp (ETS1-related protein)
- hey2 (hes related family bHLH transcription factor with YRPW motif 2)
- isl2a (ISL LIM homeobox 2a)
- zap70 (zeta chain of T cell receptor associated protein kinase 70)
- syk (spleen tyrosine kinase)
- egfl7 (EGF like domain multiple 7)
- erg (ETS transcription factor ERG)
- apela (apelin receptor early endogenous ligand)
